Stüve-Wiedemann syndrome 1
Homo sapiens, GenCC gene-disease validity submissions

Identifier: MONDO:0800043

Genes (1):
- LIFR (LIF receptor subunit alpha): strong (autosomal recessive, Labcorp Genetics (formerly Invitae)) PMID:121408 PMID:251394; definitive (autosomal recessive, G2P) PMID:14740318 PMID:27194968; strong (autosomal recessive, PanelApp Australia) PMID:14740318 PMID:20447141
